Polymyositis
Homo sapiens, Harmonizome dataset DISEASES Text-mining Gene-Disease Association Evidence Scores 2025

Set type: disease
Association: gene-disease associations from automated text-mining of biomedical literature
Measurement: association by text-mining

Genes (463):
EXOSC10, CKM, CKMT2, CKMT1B, CKB, IFIH1, MORC3, TRIM33, TRIM21, SNRNP70, HARS1, NT5C1A, PIK3C2A, HMGCR, CD8A, HARS2, TARS3, TARS2, CD4, TARS1, DYSF, RO60, CRP, EXOSC9, TRIM24,
SAE1, MB, CENPB, AARS1, TNF, AARS2, IARS2, IFNG, CHD3, MUC1, HLA-DRB1, CHD4, SSB, IFNA1, IL6, IARS1, GPT, PRTN3, IL1B, MYH14, DMD, CD68, IL1A, IL17A, TNFSF13B,
HLA-DQA1, SFTPD, FBL, MUSK, PRF1, MX1, IL2, SRP54, MPO, IL10, TNFRSF25, IFNB1, LSM2, ALB, NARS1, TGFB1, CXCL10, NARS2, CCL2, IL4, IL18, PTPN22, ICAM1, CAPN3, STAT4,
IFNA2, CXCL8, IL15, TTN, CD28, CTLA4, PSIP1, UBTF, PCNA, MYOD1, TLR9, TMEM11, NCAM1, GPT2, YARS2, IFNA17, TARDBP, YARS1, TLR7, GZMB, FOXP3, HLA-B, IFNA4, IFNA6, IFNA5,
IFNA21, RPP25, IFNA16, IFNA7, IFNA10, IFNA14, IFNA8, IRF5, TLR4, IFNA13, C3, GNE, SUMO1, TLR3, MSTN, CD19, CD274, CLEC4C, CD80, KCNA4, MYOT, EXOSC2, EXOSC7, CENPA, TNNI3,
IL13, RPP38, CXCL9, NPPB, VCAM1, NLRC4, VCP, RYR1, EXOSC5, HLA-DQB1, HBZ, SNRPC, CD86, CSF2, TNFRSF10A, CXCR3, POMC, ACE, SRP72, APOH, FAM167A, CD163, HLA-A, ANKRD55, ISG15,
ETFDH, SGCA, MYOG, AMPD1, SNRPA, LAMA2, OCA2, STAT1, PSMB8, PXDNL, PXDN, PAX7, EXOSC3, RUVBL1, BLK, ANO5, ATP12A, ATP4A, XRCC5, IFI44, INS, TPO, HMGB1, PLEKHM3, IRF7,
CCL3, B3GAT1, FBXO32, CCL4, IFI27, CD5, TRAT1, WDFY4, NFKB1, PTPRC, HLA-DPB1, FKRP, FCGR3A, CD40, IFNK, PRKDC, PDCD1, TLR2, CENPS, FCGR3B, PLCL1, RSAD2, IFI44L, AIRE, CD52,
IL22, TRIM28, TG, IFIT3, CAV3, TNNT2, UTRN, CD40LG, GAPDH, IFNAR1, FASLG, FST, PNMA2, XRCC6, SRP19, RNPC3, SGCG, DAG1, MUC5B, MYF5, STAT3, IFI6, PYGM, PSMB9, CCR7,
CCL5, MYF6, TOP1, IL5, CD1C, EXOSC8, CCR5, SQSTM1, IL7, SEPSECS, EXOSC4, F3, ICOS, AGBL2, ITGAM, IL2RA, MEFV, CXCL13, AMPH, CCL18, TOP1MT, LOC102723996, CCN2, CD83, CHI3L1,
CD1B, PSMB10, IL6R, TNFRSF1A, LAMP3, MMP9, NUP210, DNAH8, LGI1, HLA-DQA2, DUX4, MYH2, SYT7, VWF, BCL2, CD1E, SRP68, ACTA1, CASP1, IFIT1, MTOR, CD1D, CD1A, IL1RN, CCL21,
NLRP3, APP, FN1, TBX21, SNRPD1, CD244, TYK2, KARS1, CAMP, AKT1, AGRN, MMP7, TRAF6, CD276, CD27, CR2, CA3, B2M, NEMP2, JAK1, KLRG1, TLR8, HLA-C, CXCL11, SNRPD3,
KLHL40, SGCB, TNFRSF1B, S100A9, CCL20, IFNE, CXCR4, FYCO1, PUF60, MRC1, BIN1, MYD88, BANK1, TP53, EXOSC1, DPYSL5, CCL19, EIF2AK2, LRP4, RIPPLY1, OAS1, CSF3, UBE2L3, ADAMTS13, CENPC,
SIGLEC1, FSTL1, SDC1, F2, DNAL1, PTH, IRF9, CXCL12, MYH3, HSPA5, COIL, SELE, CEACAM5, TPMT, ICOSLG, ADCY4, PMS1, MMP3, C4A, ITGAX, IRF8, SELL, CCL8, CD180, WARS1,
IL3RA, MYOM2, ELANE, ENTPD2, IRF3, CD34, TNFRSF8, MAG, LMNA, TNFSF12, CNBP, SHC2, SNRPN, CD2, PADI4, IFNL1, IRF1, GAD2, CXCR5, TPPP2, HSP90AA1, CD69, TNFSF4, TNFSF11, HSP90AB1,
MARS2, TRIM72, MYH6, MBP, EPSTI1, HCLS1, PECAM1, HSPD1, HSP90B1, WDR11, CNTNAP2, XRCC4, KLHL41, TNFRSF10B, C1D, FLNC, SP100, SOX1, ACE2, CALR, CTSB, FSTL3, CX3CL1, JUN, ENO2,
IL33, HLA-DRA, CCR6, IFI16, GNLY, MARS1, EDN1, FCGR2A, MBL2, ACTB, TOR1A, TIA1, CCL22, EXOSC6, HP, SLCO1B1, KBTBD13, CCL17, BPIFA2, CTSS, CIITA, TNFRSF13C, STAT2, HSPA4, LY6E,
TNFAIP3, TNFRSF12A, RUVBL2, ACTN3, CTTN, UBA1, FCGR2B, SGCD, GZMA, SFTPC, FGF7, LGALS9B, TNNT1, IGF1, ENO1, LGALS9C, CCRL2, SMN1, RYR2, CD55, SRP14, CD7, ALDOA, IDO1, BICD2,
LOC102723407, MYH1, KLRK1, FAS, CX3CR1, TPM2, MIF, CASP3, CCL11, OASL, ELN, FGF2, CANX
